Organism: Homo sapiens
Source: CellMarker 2.0
Tissue: Blood
Condition: normal

Marker genes (8):
- KDR (kinase insert domain receptor): reported as VEGFR2; experiment (PMID 32032552)
- VE-cadherin: experiment (PMID 32032552)
- MCAM (melanoma cell adhesion molecule): reported as CD146; experiment (PMID 19039027, 31191831)
- PECAM1 (platelet and endothelial cell adhesion molecule 1): reported as CD31; review (PMID 35202881)
- PTPRC (protein tyrosine phosphatase receptor type C): reported as CD45; experiment (PMID 19039027)
- PECAM: experiment (PMID 32032552)
- RFTN1 (raftlin, lipid raft linker 1): experiment (PMID 24317805)
- ENG (endoglin): experiment (PMID 31191831); review (PMID 35202881)

Cell type: Endothelial cell, Blood
Cell Ontology: CL:0000115
Papers: Quantification of circulating endothelial cells in peripheral blood of systemic lupus erythematosus patients: a simple and reproducible method of assessing endothelial injury and repair. Nephrology, dialysis, transplantation : official publication of the European 2008 (PMID 19039027) | Raftlin: a new biomarker in human sepsis. Inflammation 2013 (PMID 24317805) | Platelets, endothelial cells and leukocytes contribute to the exercise-triggered release of extracellular vesicles into the circulation. Journal of extracellular vesicles 2019 (PMID 31191831) | iPSC-Derived Endothelial Cells Affect Vascular Function in a Tissue-Engineered Blood Vessel Model of Hutchinson-Gilford Progeria Syndrome. Stem cell reports 2020 (PMID 32032552) | Supervised and unsupervised learning to define the cardiovascular risk of patients according to an extracellular vesicle molecular signature. Translational research : the journal of laboratory and clinical medicine 2022 (PMID 35202881)
